# GO0050821 protein stabilization

Organism: Rattus norvegicus
Source: miEAA, miRWalk GO mature

microRNAs (5):
rno-miR-1-3p, rno-miR-132-3p, rno-miR-21-5p, rno-miR-23b-3p, rno-miR-494-3p
